Organism: Rattus norvegicus
Source: Rat Genome Database disease ontology annotations
Evidence codes: ISO sequence orthology

Genes annotated directly (91):
- Polr3b (RNA polymerase III subunit B): ISO from ClinVar PMID:25339210
- Mre11 (MRE11 double strand break repair nuclease): ISO from ClinVar PMID:23080121
- Arfgef1 (ARF guanine nucleotide exchange factor 1): ISO from ClinVar PMID:25741868
- Capn1 (calpain 1): ISO from ClinVar PMID:17576681
- Kmt2b (lysine methyltransferase 2B): ISO from ClinVar PMID:25741868
- Ryr1 (ryanodine receptor 1): ISO from ClinVar PMID:25741868
- Echs1 (enoyl-CoA hydratase, short chain 1): ISO from ClinVar PMID:16199547
- Synj1 (synaptojanin 1): ISO from ClinVar PMID:23804563
- Aldh18a1 (aldehyde dehydrogenase 18 family, member A1): ISO from ClinVar PMID:21739576
- Myh7 (myosin heavy chain 7): ISO from ClinVar PMID:20474083
- Cdk5rap2 (CDK5 regulatory subunit associated protein 2): ISO from ClinVar PMID:25741868
- Gnb1 (G protein subunit beta 1): ISO from ClinVar PMID:19344873
- Kcnc1 (potassium voltage-gated channel subfamily C member 1): ISO from ClinVar PMID:25401298
- Nus1 (NUS1 dehydrodolichyl diphosphate synthase subunit): ISO from ClinVar PMID:25741868
- Atm (ATM serine/threonine kinase): ISO from ClinVar PMID:11526498
- Pde8b (phosphodiesterase 8B): ISO from CTD PMID:20085714
- Aars2 (alanyl-tRNA synthetase 2, mitochondrial): ISO from ClinVar PMID:25741868
- Snapc4 (small nuclear RNA activating complex, polypeptide 4): ISO from ClinVar PMID:36965478
- Ttc19 (tetratricopeptide repeat domain 19): ISO from ClinVar PMID:25741868
- Irf2bpl (interferon regulatory factor 2 binding protein-like): ISO from ClinVar PMID:25741868
- Gnal (G protein subunit alpha L): ISO from ClinVar PMID:32581362
- Atp7b (ATPase copper transporting beta): ISO from ClinVar PMID:25741868
- Fa2h (fatty acid 2-hydroxylase): ISO from ClinVar PMID:20853438
- Chchd10 (coiled-coil-helix-coiled-coil-helix domain containing 10): ISO from ClinVar PMID:24934289
- Rnaseh1 (ribonuclease H1): ISO from ClinVar PMID:25741868
- Ppp2r5c (protein phosphatase 2, regulatory subunit B', gamma): ISO from ClinVar PMID:25741868
- Ebf3 (EBF transcription factor 3): ISO from ClinVar PMID:25741868
- Syne1 (spectrin repeat containing nuclear envelope protein 1): ISO from ClinVar PMID:17159980
- Atp1a3 (ATPase Na+/K+ transporting subunit alpha 3): ISO from ClinVar PMID:15260953
- Hars1 (histidyl-tRNA synthetase 1): ISO from ClinVar PMID:25741868
- Set (Set nuclear proto-oncogene): ISO from ClinVar PMID:25741868
- Cln5 (CLN5 lysosomal BMP synthase): ISO from ClinVar PMID:18414213
- Pmpca (peptidase, mitochondrial processing subunit alpha): ISO from ClinVar PMID:26657514
- C1h19orf12 (similar to human chromosome 19 open reading frame 12): ISO from ClinVar PMID:21981780
- Phip (PHIP subunit of CUL4-Ring ligase complex): ISO from ClinVar PMID:25741868
- Als2 (alsin Rho guanine nucleotide exchange factor ALS2): ISO from ClinVar PMID:25741868
- Setx (senataxin): ISO from ClinVar PMID:17576681
- Rrm2b (ribonucleotide reductase regulatory TP53 inducible subunit M2B): ISO from ClinVar PMID:23107649
- Npc1 (NPC intracellular cholesterol transporter 1): ISO from CTD PMID:21273508
- Spg11 (SPG11 vesicle trafficking associated, spatacsin): ISO from ClinVar PMID:18079167
- Thap1 (THAP domain containing 1): ISO from ClinVar PMID:25741868
- Spop (speckle type BTB/POZ protein): ISO from ClinVar PMID:25741868
- Atp13a2 (ATPase cation transporting 13A2): ISO from ClinVar PMID:16964263
- Rtn4ip1 (reticulon 4 interacting protein 1): ISO from ClinVar PMID:28492532
- Surf1 (SURF1, cytochrome c oxidase assembly factor): ISO from ClinVar PMID:17576681
- Coq8a (coenzyme Q8A): ISO from ClinVar PMID:22036850
- Adcy5 (adenylate cyclase 5): ISO from ClinVar PMID:11310626
- Myorg (myogenesis regulating glycosidase): ISO from ClinVar PMID:25741868
- Tbc1d24 (TBC1 domain family, member 24): ISO from ClinVar PMID:24033266
- Cacna1a (calcium voltage-gated channel subunit alpha1 A): ISO from ClinVar PMID:10024348
- Tardbp (TAR DNA binding protein): ISO from ClinVar PMID:18309045
- Unc13a (unc-13 homolog A): ISO from ClinVar PMID:25741868
- Scn2a (sodium voltage-gated channel alpha subunit 2): ISO from ClinVar PMID:18414213
- Scn8a (sodium voltage-gated channel alpha subunit 8): ISO from ClinVar PMID:25741868
- Actl6a (actin-like 6A): ISO from ClinVar PMID:25741868
- Chd2 (chromodomain helicase DNA binding protein 2): ISO from ClinVar PMID:25741868
- Sbds (Sbds, ribosome maturation factor): ISO from ClinVar PMID:12496757
- Efl1 (elongation factor like GTPase 1): ISO from ClinVar PMID:25741868
- Cacna1g (calcium voltage-gated channel subunit alpha1 G): ISO from ClinVar PMID:25741868
- Actb (actin, beta): ISO from ClinVar PMID:12325076
- Rere (arginine-glutamic acid dipeptide repeats): ISO from ClinVar PMID:25741868
- Lrp5 (LDL receptor related protein 5): ISO from ClinVar PMID:25741868
- Polr3a (RNA polymerase III subunit A): ISO from ClinVar PMID:25741868
- Kcnc3 (potassium voltage-gated channel subfamily C member 3): ISO from ClinVar PMID:16501573
- Abcd4 (ATP binding cassette subfamily D member 4): ISO from ClinVar PMID:28492532
- Pmm2 (phosphomannomutase 2): ISO from ClinVar PMID:10386614
- Pnpla6 (patatin like domain 6, lysophospholipase): ISO from ClinVar PMID:25033069
- Kmt2d (lysine methyltransferase 2D): ISO from ClinVar PMID:28492532
- Htra1 (HtrA serine peptidase 1): ISO from ClinVar PMID:25741868
- Syncrip (synaptotagmin binding, cytoplasmic RNA interacting protein): ISO from ClinVar PMID:25741868
- Tafazzin (tafazzin, phospholipid-lysophospholipid transacylase): ISO from ClinVar PMID:25741868
- Itpr1 (inositol 1,4,5-trisphosphate receptor, type 1): ISO from ClinVar PMID:12824425
- Cplane1 (ciliogenesis and planar polarity effector complex subunit 1): ISO from ClinVar PMID:24178751
- Rab3a (RAB3A, member RAS oncogene family): ISO from ClinVar PMID:25741868
- Nudt2 (nudix hydrolase 2): ISO from ClinVar PMID:25741868
- F5 (coagulation factor V): ISO PMID:15026880
- Adgrv1 (adhesion G protein-coupled receptor V1): ISO from ClinVar PMID:25741868
- Eif2ak2 (eukaryotic translation initiation factor 2-alpha kinase 2): ISO from ClinVar PMID:25741868
- Gnao1 (G protein subunit alpha o1): ISO from ClinVar PMID:25741868
- Smc1a (structural maintenance of chromosomes 1A): ISO from ClinVar PMID:25741868
- Neb (nebulin): ISO from ClinVar PMID:24033266
- Cpt2 (carnitine palmitoyltransferase 2): ISO from ClinVar PMID:10090476
- Tango2 (transport and golgi organization 2 homolog): ISO from ClinVar PMID:25741868
- Sacs (sacsin molecular chaperone): ISO from ClinVar PMID:25741868
- Mapk8ip3 (mitogen-activated protein kinase 8 interacting protein 3): ISO from ClinVar PMID:25741868
- Tubb4a (tubulin, beta 4A class IVa): ISO from ClinVar PMID:24785942
- Ercc4 (ERCC excision repair 4, endonuclease catalytic subunit): ISO from ClinVar PMID:20221251
- Rai1 (retinoic acid induced 1): ISO from ClinVar PMID:25741868
- Tanc2 (tetratricopeptide repeat, ankyrin repeat and coiled-coil containing 2): ISO from ClinVar PMID:25741868
- Lama2 (laminin subunit alpha 2): ISO from ClinVar PMID:25741868
- Ctnnb1 (catenin beta 1): ISO from ClinVar PMID:24668549

Genes annotated directly: ISO from ClinVar (13):
Ankrd11 Bdp1 Elovl4 Elovl5 Fitm2 Fus Kmt2a Mettl23 Pmpcb Skor2 Slc17a5 Spast Stub1

Further genes annotated to more specific terms (7):
- Abca2 (ATP binding cassette subfamily A member 2)
- Twnk (twinkle mtDNA helicase)
- Polg (DNA polymerase gamma, catalytic subunit)
- Tmtc4 (transmembrane O-mannosyltransferase targeting cadherins 4)
- Fbn2 (fibrillin 2)
- Eif2ak1 (eukaryotic translation initiation factor 2 alpha kinase 1)
- Prickle2 (prickle planar cell polarity protein 2)

Disease: Dysarthria
Disorders of speech articulation caused by imperfect coordination of pharynx, larynx, tongue, or face muscles. This may result from CRANIAL NERVE DISEASES; NEUROMUSCULAR DISEASES; CEREBELLAR DISEASES; BASAL GANGLIA DISEASES; BRAIN STEM diseases; or diseases of the corticobulbar tracts (see PYRAMIDAL TRACTS). The cortical language centers are intact in this condition. (From Adams et al., Principles of Neurology, 6th ed, p489)
Identifier: DOID:9001722
Synonyms: Dysarthoses; Dysarthosis; Dysarthrias; Flaccid Dysarthria; Flaccid Dysarthrias; Guttural Dysarthria
Parent terms: is a articulation disorder
Child terms with annotated genes: sensory ataxic neuropathy, dysarthria, and ophthalmoparesis (5); Leukoencephalopathy, Motor Delay, Spasticity, and Dysarthria Syndrome (1); Worster-Drought Syndrome (1)
